# negative regulation of rRNA processing

Organism: Xenopus laevis
Source: Gene Ontology annotations
Aspect: biological process
Evidence codes: IDA direct assay

Any process that stops, prevents, or reduces the frequency, rate or extent of rRNA processing.

Genes annotated directly (1):
- nudt16.L (nudix hydrolase 16 L homeolog): acts upstream of or within, IDA PMID:15053875

Identifier: GO:2000233
Parent terms: is a negative regulation of gene expression; is a negative regulation of RNA metabolic process; is a negative regulation of ribosome biogenesis; is a regulation of rRNA processing
Regulates: negatively regulates rRNA processing
